Organism: Homo sapiens
Source: Enrichr library Rummagene signatures
Set type: gene sets mined from supplementary tables of open-access papers
Resource: https://rummagene.com/

Labelled down (10):
- COL17A1 (collagen type XVII alpha 1 chain)
- ALDH7A1 (aldehyde dehydrogenase 7 family member A1)
- NHSL3 (NHS like 3)
- CAVIN1 (caveolae associated protein 1)
- RPUSD3 (RNA pseudouridine synthase D3)
- MKKS (MKKS centrosomal shuttling protein)
- FZD2 (frizzled class receptor 2)
- RPL14 (ribosomal protein L14)
- NUDT1 (nudix hydrolase 1)
- SLC43A3 (solute carrier family 43 member 3)

Set: PMC3145766-pone.0022856.s007.xlsx-Down-reg-overrep-bp-BINGO-Unnamed 31
Study: PMC3145766
